# resistance to chemicals: decreased (homoserine)

Organism: Saccharomyces cerevisiae S288C
Source: Saccharomyces Genome Database phenotype annotations

Genes whose perturbation gives this phenotype (2):
- THR4 (threonine synthase THR4): null, classical genetics PMID:20305002
- THR1 (homoserine kinase): null, classical genetics PMID:20305002

Parent terms: is a resistance to chemicals: decreased
